Organism: Danio rerio
Source: Alliance of Genome Resources disease annotations
Further genes annotated only to more specific terms: 350
Evidence codes: IEA electronic annotation

Associated genes (54):
- irak1 (interleukin 1 receptor associated kinase 1): implicated via orthology, IEA based on IRAK1 (Hsa)
- cfhl2 (complement factor H like 2): marker via orthology, IEA based on CFH (Hsa)
- manf (mesencephalic astrocyte-derived neurotrophic factor): implicated via orthology, IEA based on MANF (Hsa)
- nme2b.1 (NME/NM23 nucleoside diphosphate kinase 2b, tandem duplicate 1): marker via orthology, IEA based on NME1 (Hsa)
- rnf6 (ring finger protein (C3H2C3 type) 6): implicated via orthology, IEA based on RNF6 (Hsa)
- plaub (plasminogen activator, urokinase b): marker via orthology, IEA based on PLAU (Hsa)
- cdkn2 (cyclin dependent kinase inhibitor 2): marker via orthology, IEA based on CDKN2B (Hsa)
- wwox (WW domain containing oxidoreductase): implicated via orthology, IEA based on WWOX (Hsa)
- cdkn1a (cyclin dependent kinase inhibitor 1A): marker via orthology, IEA based on CDKN1A (Hsa)
- stat3 (signal transducer and activator of transcription 3 (acute-phase response factor)): implicated via orthology, IEA based on STAT3 (Hsa)
- gstp1.2 (glutathione S-transferase pi 1.2): implicated via orthology, IEA based on GSTP1 (Hsa)
- fgfr2 (fibroblast growth factor receptor 2): marker via orthology, IEA based on FGFR2 (Hsa)
- hrasb (HRas proto-oncogene, GTPase b): implicated via orthology, IEA based on HRAS (Hsa)
- ccne1 (cyclin E1): marker via orthology, IEA based on CCNE1 (Hsa)
- egr1 (early growth response 1): marker via orthology, IEA based on EGR1 (Hsa)
- anxa1b (annexin A1b): marker via orthology, IEA based on ANXA1 (Hsa)
- kmt2cb (lysine methyltransferase 2Cb): implicated via orthology, IEA based on KMT2C (Hsa)
- vdra (vitamin D receptor a): implicated via orthology, IEA based on VDR (Hsa)
- rpe65c (retinoid isomerohydrolase RPE65 c): marker via orthology, IEA based on RPE65 (Hsa)
- bcl2a (BCL2 apoptosis regulator a): marker via orthology, IEA based on Bcl2 (Rno)
- ccnd1 (cyclin D1): implicated via orthology, IEA based on CCND1 (Hsa)
- rpe65b (retinoid isomerohydrolase RPE65 b): marker via orthology, IEA based on RPE65 (Hsa)
- oca2 (oculocutaneous albinism II): implicated via orthology, IEA based on OCA2 (Hsa)
- mthfr (methylenetetrahydrofolate reductase (NAD(P)H)): implicated via orthology, IEA based on MTHFR (Hsa)
- fgf7 (fibroblast growth factor 7): marker via orthology, IEA based on FGF7 (Hsa)
- sash1b (SAM and SH3 domain containing 1b): implicated via orthology, IEA based on SASH1 (Hsa)
- cd28 (CD28 molecule): implicated via orthology, IEA based on CTLA4 (Hsa)
- mmp2 (matrix metallopeptidase 2): marker via orthology, IEA based on MMP2 (Hsa)
- anxa1c (annexin A1c): marker via orthology, IEA based on ANXA1 (Hsa)
- rpe65a (retinoid isomerohydrolase RPE65 a): marker via orthology, IEA based on RPE65 (Hsa)
- vdrb (vitamin D receptor b): implicated via orthology, IEA based on VDR (Hsa)
- rspo1 (R-spondin 1): implicated via orthology, IEA based on RSPO1 (Hsa)
- cfh (complement factor H): marker via orthology, IEA based on CFH (Hsa)
- mmp9 (matrix metallopeptidase 9): marker via orthology, IEA based on MMP9 (Hsa)
- plaua (plasminogen activator, urokinase a): marker via orthology, IEA based on PLAU (Hsa)
- ripk1l (receptor (TNFRSF)-interacting serine-threonine kinase 1, like): marker via orthology, IEA based on RIPK1 (Hsa)
- anxa1a (annexin A1a): marker via orthology, IEA based on ANXA1 (Hsa)
- hrasa (HRas proto-oncogene, GTPase a): implicated via orthology, IEA based on HRAS (Hsa)
- lzts1 (leucine zipper, putative tumor suppressor 1): implicated via orthology, IEA based on LZTS1 (Hsa)
- tp53 (tumor protein p53): marker via orthology, IEA based on TP53 (Hsa)
- dusp1 (dual specificity phosphatase 1): marker via orthology, IEA based on DUSP1 (Hsa)
- kmt2ca (lysine methyltransferase 2Ca): implicated via orthology, IEA based on KMT2C (Hsa)
- tlr9 (toll-like receptor 9): marker via orthology, IEA based on TLR9 (Hsa)
- gstp1.1 (glutathione S-transferase pi 1.1): implicated via orthology, IEA based on GSTP1 (Hsa)
- anxa1d (annexin A1d): marker via orthology, IEA based on ANXA1 (Hsa)
- lta4h (leukotriene A4 hydrolase): marker via orthology, IEA based on Lta4h (Rno)
- ing4 (inhibitor of growth family, member 4): implicated via orthology, IEA based on YNG2 (Sce)
- xrcc6 (X-ray repair cross complementing 6): marker via orthology, IEA based on XRCC6 (Hsa)
- xrcc5 (X-ray repair complementing 5): marker via orthology, IEA based on XRCC5 (Hsa)
- ing1 (inhibitor of growth family, member 1): implicated via orthology, IEA based on ING1 (Hsa)
- sox2 (SRY-box transcription factor 2): marker via orthology, IEA based on SOX2 (Hsa)
- cfhl1 (complement factor H like 1): marker via orthology, IEA based on CFH (Hsa)
- sash1a (SAM and SH3 domain containing 1a): implicated via orthology, IEA based on SASH1 (Hsa)
- fhit (fragile histidine triad diadenosine triphosphatase): implicated via orthology, IEA based on FHIT (Hsa)

Disease: squamous cell carcinoma
A carcinoma that derives from squamous epithelial cells.
Identifier: DOID:1749
Synonyms: epidermoid carcinoma; malignant squamous cell tumor; planocellular carcinoma; SCC; squamous carcinoma; squamous carcinomas
Parent terms: is a carcinoma; is a squamous cell neoplasm
Child terms with annotated genes: pharynx squamous cell carcinoma (3); malignant mesothelioma (36); vulva squamous cell carcinoma (3); laryngeal squamous cell carcinoma (32); skin squamous cell carcinoma (9); bladder squamous cell carcinoma (2); cervical squamous cell carcinoma (29); esophagus squamous cell carcinoma (147); lung squamous cell carcinoma (67); adenosquamous carcinoma (5); head and neck squamous cell carcinoma (79); basaloid squamous cell carcinoma (1); maxillary sinus squamous cell carcinoma (1); Aerodigestive Tract Squamous Cell Carcinoma (221)
